cell wall-bounded periplasmic space
Schizosaccharomyces pombe, Gene Ontology annotations

The region between the plasma membrane and the cell wall in organisms lacking an outer cell membrane such as yeast and Gram positive bacteria. The region is thinner than the equivalent in Gram negative bacteria.

Identifier: GO:0030287
Synonyms: cell wall bounded periplasmic space; cell wall-enclosed periplasmic space
Parent terms: is a periplasmic space
Aspect: cellular component
Evidence codes: IBA biological aspect of ancestor; IDA direct assay; IMP mutant phenotype; ISO sequence orthology

Genes annotated directly (2):
- pho1 (extracellular acid phosphatase Pho1): is active in, IDA PMID:2381421; IMP PMID:3005272; IBA
- pho4 (thiamine-repressible acid phosphatase Pho4): is active in, ISO; IBA

Genes annotated directly: is active in, IBA (5):
- SPOM_SPAC977.12 (L-asparaginase)
- SPOM_SPBC21H7.03C (multiple inositol polyphosphate phosphatase)
- SPOM_SPBPB8B6.05C (L-asparaginase)
- SPOM_SPBPB21E7.09 (L-asparaginase)
- SPOM_SPAC186.03 (L-asparaginase)
